Disease: HIV-2 infection
Species: Homo sapiens
Database: DisGeNET, all sources
UMLS: C0854094
Class: Disease or Syndrome

Score below 0.1, mostly text-mined (30):
S100B, AGRP, XIAP, BCL2L1, CASP1, CD4, CD28, CCR5, FUT2, GALT, GEM, HLA-B, HMOX1, ITIH4, KIR3DL1, PRKCA, PRKCB, MAPK1, MAPK8, MAPK11, CCL5, TRBV20OR9-2, TP53, CFLAR, BCL10,
ARTN, PDPN, CXCR6, PRRT2, H3P29
